asphyxiating thoracic dystrophy 1
Caenorhabditis elegans, Alliance of Genome Resources disease annotations

An asphyxiating thoracic dystrophy associated with variation in the region 15q13.

Identifier: DOID:0110085
Synonyms: asphyxiating thoracic chondrodystrophy; asphyxiating thoracic dysplasia; ATD1; chondroectodermal dysplasia-like syndrome; infantile thoracic dystrophy; short-rib thoracic dysplasia 1 with or without polydactyly
Parent terms: is a asphyxiating thoracic dystrophy; is a autosomal recessive disease; is a Ellis-Van Creveld syndrome
Evidence codes: IEA electronic annotation

Associated genes (1):
- che-11 (WD_REPEATS_REGION domain-containing protein): implicated via orthology, IEA based on Ift140 (Mmu)
